Phenotype: decreased blood osmolality
Species: Mus musculus
Database: Mouse Genome Informatics, Mammalian Phenotype annotations of single-gene genotypes
Description: decrease in the concentration of ions in the blood compared to the normal state
Identifier: MP:0008998
Parent terms: is a abnormal blood osmolality

Genes whose perturbation gives this phenotype (1):
- Trpv4 (transient receptor potential cation channel, subfamily V, member 4): Trpv4<tm1Rck>/Trpv4<tm1Rck> PMID:14581612
